Organism: Homo sapiens
Source: Harmonizome dataset HPO Gene-Disease Associations
Set type: phenotype
Association: gene-phenotype associations by mapping disease genes to disease phenotypes
Measurement: association by data aggregation

Genes (131):
AARS2, ABCD1, ADA2, AMN, APOE, APP, APTX, ARSA, ASAH1, ATN1, ATP13A2, ATP1A2, ATP1A3, ATP7B, ATXN10, ATXN2, ATXN3, ATXN7, BSCL2, C19orf12, C9orf72, CHCHD10, CHMP2B, CLN3, CLN5,
CLN6, CLN8, CNTNAP2, COASY, COL18A1, CP, CSF1R, CST3, CSTB, CTC1, CTNS, CTSF, CUBN, CYP27A1, DISC2, DNAJC5, DNMT1, EPM2A, ERCC2, ERCC4, ERCC6, ERCC8, FA2H, FMR1, FTL,
GALC, GBA1, GBA2, GCH1, GLB1, GM2A, GNAS, GRN, HEPACAM, HEXA, HEXB, HGSNAT, HSD17B10, HTRA1, HTT, IDUA, IRF6, ITM2B, JPH3, LMNB1, LRRK2, MAPT, MATR3, MECP2, MFN2,
MFSD8, MMACHC, NAGLU, NDP, NHLRC1, NOTCH3, NPC1, NPC2, NRAS, PANK2, PDE11A, PDGFB, PDGFRB, PINK1, PLA2G6, PLP1, POLG, PPP2R2B, PPT1, PRICKLE2, PRKAR1A, PRKCG, PRNP, PSAP, PSEN1,
PSEN2, PTS, QDPR, RAB27A, RBM28, RNF216, ROGDI, RRM2B, SCN1A, SERPINI1, SLC20A2, SNCA, SNCB, SPAST, SPG11, SPG21, SUMF1, SYNJ1, TBP, TIMM8A, TINF2, TREM2, TREX1, TTR, TWNK,
TYROBP, UBQLN2, VCP, VPS13A, WDR45, XPA

Set: mental deterioration
Loss of previously present mental abilities, generally in adults. (Human Phenotype Ontology, HP_0001268)
Link: http://compbio.charite.de/hpoweb/showterm?id=HP:0001268
